GO0005730 nucleolus
Mus musculus, miEAA, miRWalk GO mature

microRNAs (61):
mmu-miR-192-5p mmu-miR-26a-5p mmu-miR-25-3p mmu-mir-100 mmu-miR-200a-3p mmu-miR-340-5p mmu-miR-709 mmu-miR-483-3p mmu-miR-136-5p mmu-miR-34b-5p mmu-miR-19b-3p mmu-miR-190a-5p mmu-let-7a-5p mmu-miR-449a-5p mmu-miR-24-3p mmu-miR-324-3p mmu-miR-146a-5p mmu-miR-200b-3p mmu-miR-93-5p mmu-miR-362-5p mmu-miR-574-5p mmu-miR-17-5p mmu-miR-541-5p mmu-miR-181a-5p mmu-miR-34a-5p
mmu-miR-145a-5p mmu-let-7c-5p mmu-miR-503-5p mmu-miR-135b-5p mmu-miR-200c-3p mmu-miR-425-5p mmu-miR-1a-3p mmu-let-7b-5p mmu-miR-296-5p mmu-mir-98 mmu-miR-470-5p mmu-miR-155-5p mmu-miR-124-3p mmu-miR-31-5p mmu-miR-199b-3p mmu-miR-758-3p mmu-miR-9-5p mmu-miR-429-3p mmu-miR-30e-5p mmu-miR-141-3p mmu-miR-451a mmu-miR-206-3p mmu-miR-125b-5p mmu-miR-134-5p mmu-miR-297a-5p
mmu-miR-122-5p mmu-miR-149-5p mmu-miR-301b-3p mmu-miR-223-3p mmu-miR-215-5p mmu-miR-199a-5p mmu-miR-7b-5p mmu-mir-137 mmu-miR-15a-5p mmu-miR-195a-5p mmu-miR-133a-3p
